Cell type: Adult spermatogonia, Testis
Species: Homo sapiens
Database: CellMarker 2.0
Papers: Reconstitution of prospermatogonial specification in vitro from human induced pluripotent stem cell. Nature communications 2020 (PMID 33168808)
Tissue: Testis
Condition: normal

Marker genes (4):
- DCAF4L1 (DDB1 and CUL4 associated factor 4 like 1): experiment (PMID 33168808)
- EGR4 (early growth response 4): experiment (PMID 33168808)
- PLPPR3 (phospholipid phosphatase related 3): experiment (PMID 33168808)
- SIX1 (SIX homeobox 1): experiment (PMID 33168808)
